Organism: Mus musculus
Source: Alliance of Genome Resources disease annotations
Evidence codes: IEA electronic annotation

Associated genes (3):
- Syt1 (synaptotagmin I): implicated via orthology, IEA based on Syt1 (Dme)
- Syt2 (synaptotagmin II): implicated via orthology, IEA based on SYT2 (Hsa), Syt1 (Dme)
- Syt5 (synaptotagmin V): implicated via orthology, IEA based on Syt1 (Dme)

Disease: congenital myasthenic syndrome 7
A congenital myasthenic syndrome characterized by autosomal dominant inheritance of presynaptic defects with onset of symptoms in early childhood that has material basis in heterozygous mutation in the SYT2 gene on chromosome 1q32.
Identifier: DOID:0110659
Synonyms: CMS7; congenital myasthenic syndrome 7 presynaptic; congenital presynaptic myasthenic syndrome with or without motor neuropathy; MYSPC
Parent terms: is a autosomal dominant disease; is a congenital myasthenic syndrome
